Organism: Rattus norvegicus
Source: Reactome, Enrichment Map gene sets
Note: members projected from human orthologs

Genes (261):
Ackr3, Adcy1, Adcy2, Adcy3, Adcy4, Adcy5, Adcy6, Adcy7, Adcy8, Adcy9, Adora1, Adora3, Adra2a, Adra2b, Adra2c, Agt, Agtr2, Anxa1, Apln, Aplnr, App, Bdkrb1, Bdkrb2, C3, C3ar1,
C5, C5ar1, Calm3, Camk4, Camkk1, Camkk2, Casr, Ccl1, Ccl11, Ccl19, Ccl20, Ccl21, Ccl25, Ccl27, Ccl4, Ccl5, Ccl6, Ccl9, Ccr10, Ccr1l1, Ccr3, Ccr4, Ccr5, Ccr6, Ccr7,
Ccr8, Ccr9, Cdk5, Chrm2, Chrm4, Cnr1, Cnr2, Cx3cl1, Cx3cr1, Cxcl1, Cxcl10, Cxcl11, Cxcl12, Cxcl13, Cxcl16, Cxcl2, Cxcl3, Cxcl6, Cxcl9, Cxcr1, Cxcr2, Cxcr3, Cxcr4, Cxcr5, Cxcr6,
Drd3, Drd4, Fpr1, Fpr2, Fpr2l3, Gabbr1, Gabbr2, Gal, Galr1, Galr2, Galr3, Gna11, Gna14, Gna15, Gnai1, Gnai2, Gnai3, Gnal, Gnaq, Gnat1, Gnat2, Gnat3, Gnb1, Gnb2, Gnb3,
Gnb4, Gnb5, Gng10-ps1, Gng11, Gng12, Gng3, Gng4, Gng5, Gng7, Gng8, Gngt1, Gper1, Gpr17, Gpr18, Gpr183, Gpr37, Gpr37l1, Gpr55, Gpsm1, Gpsm2, Gpsm3, Grk2, Grm2, Grm3, Grm4,
Grm6, Grm7, Grm8, Hcar1, Hcar2, Hebp1, Hrh4, Htr1b, Htr1d, Htr1f, Htr5a, Kng1, Lpar1, Lpar2, Lpar3, Lpar5, Mapk1, Mchr1, Mtnr1b, Nms, Nmu, Nmur1, Nmur2, Npb, Npbwr1,
Npw, Npy, Npy1r, Npy4r, Npy5r, Opn1mw, Opn1sw, Opn3, Opn5, Oprd1, Oprk1, Oprl1, Oprm1, Oxgr1, P2ry12, P2ry13, P2ry14, P2ry4, Pcp2, Pde1a, Pde1b, Pde1c, Pde4a, Pde4b, Pde4c,
Pde4d, Pdyn, Penk, Pf4, Pla2g4a, Plcb1, Plcb2, Plcb3, Plcb4, Pmch, Pnoc, Pomc, Ppbp, Ppp1ca, Ppp1r1b, Ppp2ca, Ppp2cb, Ppp2r1a, Ppp2r1b, Ppp2r5d, Ppy, Prkaca, Prkacb, Prkar1a, Prkar1b,
Prkar2a, Prkar2b, Prkca, Prkcd, Prkcg, Psap, Ptgdr2, Ptger3, Pyy, Rgr, Rgs1, Rgs12, Rgs13, Rgs14, Rgs16, Rgs17, Rgs18, Rgs19, Rgs20, Rgs21, Rgs3, Rgs4, Rgs5, Rgs7, Rgs8,
Rgs9, Rho, Rln3, Rrh, Rxfp3, S1pr2, S1pr3, S1pr4, S1pr5, Src, Sst, Sstr1, Sstr2, Sstr3, Sstr4, Sstr5, Sucnr1, Tas1r1, Tas1r2, Tas1r3, Tas2r106, Tas2r108, Tas2r118, Tas2r119, Tas2r120,
Tas2r126, Tas2r13, Tas2r131, Tas2r135, Tas2r136, Tas2r137, Tas2r138, Tas2r139, Tas2r140, Tas2r144, Tas2r7

Pathway: G alpha (i) signalling events
Identifier: 10184233
